Organism: Homo sapiens
Source: ChEA3 tissue library, fibroblast
Content: genes co-expressed with the factor in samples of this tissue

Co-expressed genes (300):
SIX3, RP1-34L19.1, SLC26A4, LYPD4, STK31, HTATSF1P1, PPIL6, LMO3, RHD, DPP6, CFAP157, KXD1, AMER3, MS4A10, SLC25A48, MARVELD3, CDKL1, ZNF66, LGI1, CACNA1A, MTHFD2P1, ALG14, GPLD1, MDGA2, LRRC4C,
NIFKP4, RP11-451G4.2, IL5RA, MYH7B, GPR35, C16orf54, XKR4, SFI1, VRK3, CD3G, DOK2, GDPGP1, EMX2, ZNF70, RPS3AP46, MIX23, BPNT1, ZC2HC1C, CCR4, AC091493.1, SLC13A1, RSKR, GCM1, TRIM72, SPATA17,
SULT1A1, LIPH, CD226, SP110, MOGAT3, PTAFR, U2AF1L4, RP11-44M6.3, DLX6, RAD52, KB-1980E6.2, PRCP, POU2F3, PIGX, HNRNPA1P40, SPATA4, CELF4, SCUBE1, TNFRSF25, MRPS23, PCDHB1, USF1, ZNF578, CTD-2062F14.2, RSRC1,
MPZL3, GJD2, EEF1A1P31, EFR3B, ZSWIM1, BTBD7P1, ZNF285, CELF5, EYA1, FAM184B, DAW1, LLNLF-187D8.1, SHROOM1, STRIP2, CCNDBP1, RP11-503N18.5, TTC39C, KLHL30, FGF12, SUZ12P1, NOG, RP11-628J14.1, CACNA1E, FUT2, ZNF333,
PEAK3, ZNF414, HIF3A, ZNG1E, PGBD4, GPR83, ZNF268, HMGN1P14, BCL10, FBXL17, RP5-994D16.11, TIMM50, ZNF320, MS4A2, TIPE1, AC002429.5, ZNF280B, PLD5, SERAC1, FAM76A, SLITRK4, MEMO1, CTD-2299E8.1, ITPRIPL1, CACNA1D,
LRRC37A, UBTFL11, PCDH17, ACSL6, AFMID, AC000367.1, PDE11A, RP11-154D6.2, HNF1B, CNR2, RP11-334E6.2, ZNF397, RHOXF2B, GABBR2, DNASE1, SLC29A4, KHDRBS2, PER2, HINT3, UBTFL9, AC074141.3, LANCL3, EFCAB11, BCDIN3D, TFAP4,
MIA2, PDZD7, PPIE, CNKSR2, ERBB3, PPM1N, CNDP1, RBFOX3, NPAS3, SKIDA1, AC083899.1, RGS9, ANKRD13D, TNIP3, OPRK1, LTB4R, RAB12, ZBTB20, OR7E126P, COMMD4, CCDC170, RP11-111M22.2, AC008686.1, GFOD1, KCNMB1,
METTL16, RPL32P3, KCNJ3, ELAVL3, HNRNPA1P54, BROX, MSX1, RP11-350G24.2, RNF122, ELAPOR1, ARID3A, FOXP2, ITGAX, CICP27, SCYL3, TOX4, GCNT3, ZNF688, C10orf67, ASGR1, SAMD3, FBXO48, HDHD3, PTGIR, ZBTB25,
DCUN1D3, GPATCH2, ZNF891, ACSF3, ZDHHC15, SLITRK5, VAMP2, GPALPP1, H2BC26, EMP2, CCNC, RP11-93O17.2, RAB2B, FCGR2A, SDC3, SLCO2B1, BTN3A2, DCLRE1C, USP27X, SLC25A16, SRCIN1, NOVA1, CEBPZOS, TRIM41, CAMK2B,
SYT12, NUGGC, ADNP, ARHGEF26, ZNF284, HOOK2, ANKS4B, PPIAL4G, GRM3, KIAA1210, RBM20, MEIOC, TBC1D7, KCNJ15, RND1, FOXB1, FAM110D, ABC7-42418200C9.1, PITX1, TCEANC, SCN2B, HAUS5, MON1B, ZNF652, NEK5,
PPARA, DR1, PCDHGB6, SLC30A7, RP3-455H14.1, HOMER2, RBM22P2, LIN52, SLC3A1, KLLN, NOX4, RP11-113I24.1, TRIM38, CDC42SE2, PLAG1, EMCN, SLC35F1, FMR1, DCP1A, TMEM41A, SYT14, CCNI2, SLC15A1, COA6, FFAR2,
CEP41, SRGAP2B, GDE1, CCNL1, SLC36A2, RPSAP48, ICA1L, SAMD12, FILIP1, LDB3, ZNF527, RP11-38O23.4, IL1RAPL1, OR8B5P, RPLP0P2, MMACHC, LILRA5, THAP5, GNPTAB, PRRT3, MIR9-1HG, SLC35A3, SHOX, STXBP4, RP11-123C21.2

Transcription factor: PPARG (peroxisome proliferator activated receptor gamma)
